Gene set: TG(16:1(9Z)/20:5(5Z,8Z,11Z,14Z,17Z)/20:4(8Z,11Z,14Z,17Z))
Species: Homo sapiens
Database: Harmonizome dataset HMDB Metabolites of Enzymes
Link: http://www.hmdb.ca/metabolites/HMDB49002
Set type: metabolite
Association: protein-metabolite associations by manual literature curation
Measurement: association by literature curation

Genes (34):
- APOA1 (apolipoprotein A1)
- APOA4 (apolipoprotein A4)
- APOA5 (apolipoprotein A5)
- APOB (apolipoprotein B)
- APOC3 (apolipoprotein C3)
- APOE (apolipoprotein E)
- CD36 (CD36 molecule (CD36 blood group))
- CEL (carboxyl ester lipase)
- CES1 (carboxylesterase 1)
- CETP (cholesteryl ester transfer protein)
- CPT1A (carnitine palmitoyltransferase 1A)
- CPT1B (carnitine palmitoyltransferase 1B)
- CPT2 (carnitine palmitoyltransferase 2)
- DGAT1 (diacylglycerol O-acyltransferase 1)
- DGAT2 (diacylglycerol O-acyltransferase 2)
- LIPA (lipase A, lysosomal acid type)
- LIPC (lipase C, hepatic type)
- LIPE (lipase E, hormone sensitive type)
- LIPF (lipase F, gastric type)
- LIPG (lipase G, endothelial type)
- LPL (lipoprotein lipase)
- MGLL (monoglyceride lipase)
- MOGAT1 (monoacylglycerol O-acyltransferase 1)
- MOGAT2 (monoacylglycerol O-acyltransferase 2)
- MOGAT3 (monoacylglycerol O-acyltransferase 3)
- MTTP (microsomal triglyceride transfer protein)
- P4HB (prolyl 4-hydroxylase subunit beta)
- PLB1 (phospholipase B1)
- PNLIP (pancreatic lipase)
- PNLIPRP1 (pancreatic lipase related protein 1)
- PNLIPRP2 (pancreatic lipase related protein 2 (gene/pseudogene))
- PNPLA3 (patatin like domain 3, 1-acylglycerol-3-phosphate O-acyltransferase)
- PNPLA4 (patatin like domain 4, phospholipase and triacylglycerol lipase)
- SLC27A1 (solute carrier family 27 member 1)
